presumptive endothelium of capillary loop renal corpuscle
Mus musculus, Alliance of Genome Resources curated wild-type expression

Identifier: EMAPA:27780
Synonyms: capillary loop renal corpuscle presumptive endothelium
Parent terms: part of capillary loop renal corpuscle; part of renal vasculature
Aspect: anatomical structure

Genes expressed here (21):
- Aqp1 (aquaporin 1): (TS23, immunohistochemistry)
- Baz2a (bromodomain adjacent to zinc finger domain, 2A): (TS23, RNA in situ)
- Bcl6b (B cell CLL/lymphoma 6, member B): (TS23, RNA in situ)
- Crip2 (cysteine rich protein 2): (TS27, RNA in situ)
- Csrp1 (cysteine and glycine-rich protein 1): (TS23, RNA in situ)
- Egr1 (early growth response 1): (TS23, RNA in situ)
- Emcn (endomucin): (TS26, RNA in situ) PMID:16498405
- Emilin1 (elastin microfibril interfacer 1): (TS23, RNA in situ)
- Epas1 (endothelial PAS domain protein 1): (TS27, RNA in situ)
- Eral1 (Era like 12S mitochondrial rRNA chaperone 1): (TS23, RNA in situ)
- Id3 (inhibitor of DNA binding 3): (TS23, RNA in situ)
- Lyve1 (lymphatic vessel endothelial hyaluronan receptor 1): (TS23, immunohistochemistry) PMID:21181199
- Pecam1 (platelet/endothelial cell adhesion molecule 1): (TS26, immunohistochemistry) PMID:16498405
- Reln (reelin): (TS23, RNA in situ)
- Rgs5 (regulator of G-protein signaling 5): (TS23, RNA in situ)
- Sema5a (sema domain, seven thrombospondin repeats (type 1 and type 1-like), transmembrane domain (TM) and short cytoplasmic domain, (semaphorin) 5A): (TS23, RNA in situ)
- Sox18 (SRY (sex determining region Y)-box 18): (TS23, RNA in situ)
- Sox7 (SRY (sex determining region Y)-box 7): (TS23, RNA in situ)
- Sparc (secreted acidic cysteine rich glycoprotein): (TS23, RNA in situ)
- Vim (vimentin): (TS26, RNA in situ)
- Zbtb7a (zinc finger and BTB domain containing 7a): (TS27, RNA in situ)
